GO term: ATF1-ATF4 transcription factor complex
Species: Xenopus tropicalis
Database: Gene Ontology annotations
Description: Transcription factor complex consisting of ATF1 and ATF4 subunits that is capable of binding to cAMP response element (CRE) (consensus: 5'-GTGACGT[AC][AG]-3') of the GRP78 (HSPA5) promoter. Involved in the ER stress response pathway.
Identifier: GO:1990590
Parent terms: is a RNA polymerase II transcription regulator complex
Aspect: cellular component
Evidence codes: IBA biological aspect of ancestor

Genes annotated directly (1):
- atf4 (activating transcription factor 4): part of, IBA
